Organism: Homo sapiens
Source: miEAA, miRPathDB GO Biological process mature

microRNAs (9):
hsa-miR-125b-1-3p hsa-miR-133a-3p hsa-miR-133b hsa-miR-153-3p hsa-miR-185-5p hsa-miR-21-5p hsa-miR-223-3p hsa-miR-448 hsa-miR-451a

microRNA set: dendritic spine organization
